Cell type: Effector memory T cell, Liver
Species: Homo sapiens
Database: CellMarker 2.0
Cell Ontology: CL:0000813
Papers: Single-cell RNA sequencing reveals the heterogeneity of liver-resident immune cells in human. Cell discovery 2020 (PMID 32351704)
Tissue: Liver
Condition: normal

Marker genes (6):
- TIMP1 (TIMP metallopeptidase inhibitor 1): experiment (PMID 32351704)
- LTB (lymphotoxin beta): experiment (PMID 32351704)
- TNFRSF4 (TNF receptor superfamily member 4): experiment (PMID 32351704)
- AQP3 (aquaporin 3 (Gill blood group)): experiment (PMID 32351704)
- IL7R (interleukin 7 receptor): experiment (PMID 32351704)
- CD52 (CD52 molecule): experiment (PMID 32351704)
